Compound: chlorpropham
Species: Homo sapiens
Database: DSigDB
Evidence: PubChem bioassay activity

Targets (2):
- HPGD (15-hydroxyprostaglandin dehydrogenase): Potency 12.5893 uM
- NR1I2 (nuclear receptor subfamily 1 group I member 2): Potency 31.6228 uM
